GO term: synapse organization
Species: Caenorhabditis elegans
Database: Gene Ontology annotations
Description: A process that is carried out at the cellular level which results in the assembly, arrangement of constituent parts, or disassembly of a synapse, the junction between a neuron and a target (neuron, muscle, or secretory cell).
Identifier: GO:0050808
Synonyms: synapse organisation
Parent terms: is a cell junction organization
Child terms with annotated genes: synapse assembly (22); neuromuscular junction development (5); establishment of synaptic specificity at neuromuscular junction (3); neurotransmitter-gated ion channel clustering (4); presynaptic membrane organization (1); synapse pruning (1); presynapse organization (4); postsynapse organization (8); maintenance of synapse structure (4); synaptic membrane adhesion (2); presynaptic active zone organization (3)
Aspect: biological process
Evidence codes: IBA biological aspect of ancestor; IMP mutant phenotype

Genes annotated directly (9):
- sad-1 (Serine/threonine kinase SAD-1): involved in, IMP PMID:20023164
- unc-42 (Homeobox protein unc-42): involved in, IMP PMID:34165428
- syd-2 (Liprin-alpha): involved in, IMP PMID:10517634; IBA
- nid-1 (Nidogen): involved in, IMP PMID:12736328
- syg-2 (Nephrin;Synaptogenesis protein syg-2): involved in, IMP PMID:15035988
- cle-1 (Collagen alpha-1(XVIII) chain;Endostatin domain-containing protein;Fibronectin type-III domain-containing protein): involved in, IMP PMID:12736328
- syg-1 (Ig-like domain-containing protein;Synaptogenesis protein syg-1): involved in, IMP PMID:12628183
- madd-4 (Protein madd-4): involved in, IMP PMID:24896188
- strd-1 (STE20-related kinase adapter protein strd-1): involved in, IMP PMID:20023164

Genes annotated directly: involved in, IBA (7):
zig-8, shn-1, zig-10, wrk-1, snn-1, zig-6, sel-2

Further genes annotated to more specific terms (35):
- abi-1 (SH3 domain-containing protein)
- bam-2 (Neurexin-related protein bam-2)
- bug-1 (EGF-like domain-containing protein)
- cla-1 (Protein clarinet)
- dmd-4 (Doublesex- and mab-3-related transcription factor dmd-4)
- dyb-1 (Dystrobrevin-1)
- elks-1 (ELKS/RAB6-interacting/CAST family member 2)
- frm-3 (FYVE, RhoGEF and PH domain-containing protein 6;Moesin/ezrin/radixin homolog 1)
- fsn-1 (F-box/SPRY domain-containing protein 1)
- hlb-1 (Liprin-beta homolog)
- ldb-1 (LIM domain-binding protein 1;LIM interaction domain-containing protein)
- lgc-36 (Ligand-Gated ion Channel)
- lgc-37 (Ligand-Gated ion Channel)
- lin-2 (Protein lin-2)
- lin-46 (MoeA N-terminal and linker domain-containing protein)
- lnp-1 (Endoplasmic reticulum junction formation protein lunapark;Endoplasmic reticulum junction formation protein lunapark-1)
- mig-10 (Abnormal cell migration protein 10)
- moc-1 (MoaB/Mog domain-containing protein)
- mtm-6 (Phosphatidylinositol-3,5-bisphosphate 3-phosphatase MTMR6;phosphatidylinositol-3,5-bisphosphate 3-phosphatase)
- mtm-9 (Myotubularin-related protein 9)
- nab-1 (Neurabin-1)
- nlg-1 (Carboxylesterase type B domain-containing protein;Neuroligin-1)
- nrx-1 (Neurexin-3-beta)
- plx-1 (Sema domain-containing protein)
- plx-2 (Plexin-2)
- ptp-3 (Tyrosine-protein phosphatase Lar-like;protein-tyrosine-phosphatase)
- rig-1 (neuRonal IGCAM)
- rig-4 (Protein sidekick homolog)
- sam-10 (Single-stranded DNA-binding protein homolog sam-10)
- stn-1 (Syntrophin-1)
- ten-1 (EGF-like domain-containing protein;Teneurin-1;Tox-GHH domain-containing protein)
- unc-10 (Rab-3-interacting molecule unc-10)
- unc-4 (Homeobox protein unc-4)
- Y57G11C.22 (PRKCA-binding protein)
- zyx-1 (Zyxin)
